GO term: T cell mediated immunity
Species: Xenopus tropicalis
Database: Gene Ontology annotations
Description: Any process involved in the carrying out of an immune response by a T cell.
Identifier: GO:0002456
Synonyms: T lymphocyte mediated immunity; T-cell mediated immunity; T-lymphocyte mediated immunity
Parent terms: is a lymphocyte mediated immunity; is a adaptive immune response based on somatic recombination of immune receptors built from immunoglobulin superfamily domains
Child terms with annotated genes: T cell mediated cytotoxicity (6)
Aspect: biological process
Evidence codes: IBA biological aspect of ancestor

Genes annotated directly (1):
- LOC100489117: involved in, IBA

Further genes annotated to more specific terms (6):
- LOC100489487 (perforin-1)
- LOC100492973
- LOC100493140 (perforin-1)
- LOC100493300 (perforin-1)
- LOC101732506 (perforin-1)
- prf1 (perforin 1)
